abnormal establishment of cell polarity
Xenopus laevis, Xenbase phenotype annotations

Abnormal establishment of cell polarity.

Identifier: XPO:0131711

Genes whose perturbation gives this phenotype (5):
- wnt11b.L (wingless-type MMTV integration site family, member 11B L homeolog): morpholino injection PMID:24058481
- mtss1.2.S (metastasis suppressor 1, gene 2 S homeolog): morpholino injection PMID:21471152
- fzd3.S (frizzled class receptor 3 S homeolog): morpholino injection PMID:34806749
- mtss1.2.L (metastasis suppressor 1, gene 2 L homeolog): morpholino injection PMID:21471152
- fzd3.L (frizzled class receptor 3 L homeolog): morpholino injection PMID:34806749
